Organism: Homo sapiens
Source: miEAA, NPInter precursor

microRNAs (2):
hsa-mir-1301, hsa-mir-320a

microRNA set: NCOR1
